# Acute viral myocarditis

Organism: Homo sapiens
Source: Harmonizome dataset WikiPathways Pathways 2024
Set type: pathway
Association: protein-pathway associations from curated pathways
Measurement: association by literature curation

Genes (85):
ABL1, ABL2, ACTB, AIF1, AKT1, BAX, BCL2, BCL2L1, BID, BNIP2, CAAP1, CASP1, CASP2, CASP3, CASP6, CASP7, CASP8, CASP9, CAV1, CCND1, CCR3, CCR5, CD4, CD40LG, CD55,
CD80, CHRAC1, CREB1, CXADR, CXCR4, CYCS, DAG1, DFFA, DFFB, DMD, EDN1, EIF4G1, EIF4G2, ENDOG, FYN, GSK3B, HLA-DMA, IFNG, IL10, IL12A, IL12B, IL2, IL6, ILK, ITGAL,
ITGB2, JAK1, KRT8, LAMA2, MAPK1, MAPK3, MICA, MMP9, MYH6, NFKB2, NOD2, NOS1, PABPC1, PARP1, PIK3R1, PTCRA, PYCARD, RAC2, RAC3, RASA1, SGCA, SGCB, SGCD, SGCG, SOCS1,
SOS1, SRC, STAT1, STAT3, TGFB1, TICAM1, TLR3, TLR4, TLR5, TNF

Link: https://www.wikipathways.org/pathways/WP4298.html
